Organism: Homo sapiens
Source: Enrichr library DisGeNET
Set type: genes associated with a disease
Resource: https://www.disgenet.org

Genes (20):
- CSF2 (colony stimulating factor 2)
- CSF3 (colony stimulating factor 3)
- DKC1 (dyskerin pseudouridine synthase 1)
- DNAJC21 (DnaJ heat shock protein family (Hsp40) member C21)
- ELANE (elastase, neutrophil expressed)
- ERCC6L2 (ERCC excision repair 6 like 2)
- FANCD2 (FA complementation group D2)
- GATA2 (GATA binding protein 2)
- GEM (GTP binding protein overexpressed in skeletal muscle)
- IFNG (interferon gamma)
- KIR3DL1 (killer cell immunoglobulin like receptor, three Ig domains and long cytoplasmic tail 1)
- KIR3DL2 (killer cell immunoglobulin like receptor, three Ig domains and long cytoplasmic tail 2)
- KLRC4-KLRK1 (KLRC4-KLRK1 readthrough)
- KLRK1 (killer cell lectin like receptor K1)
- RMRP (RNA component of mitochondrial RNA processing endoribonuclease)
- RPS19 (ribosomal protein S19)
- RUNX1 (RUNX family transcription factor 1)
- SRP72 (signal recognition particle 72)
- TERT (telomerase reverse transcriptase)
- TINF2 (TERF1 interacting nuclear factor 2)

Gene list: Bone Marrow failure syndromes
